Relations of Homo sapiens IL20 in curated interaction databases, through Pathway Commons

IL20 interacts with BMP4 (BioGRID) [PMID 33961781]; CST5 (BioGRID) [PMID 33961781]; EMB (BioGRID) [PMID 33961781]; GFER (BioGRID) [PMID 33961781]; GLI1 (IntAct) [PMID 33179750]; GLIS2 (IntAct) [PMID 33179750]; HRAS (BioGRID) [PMID 33961781]; HS3ST1 (BioGRID) [PMID 33961781]; IL20RA (HPRD) [PMID 11163236]; IL20RB (HPRD) [PMID 11163236]; LRP2 (BioGRID) [PMID 33961781]; MYOCD (IntAct) [PMID 33179750]; NR1H4 (IntAct) [PMID 33179750]; NR1I2 (IntAct) [PMID 33179750]; NR2C2 (IntAct) [PMID 33179750]; NR2F2 (IntAct) [PMID 33179750]; NR2F6 (IntAct) [PMID 33179750]; NR4A2 (IntAct) [PMID 33179750]; PCDH1 (BioGRID) [PMID 33961781]; PPM1A (BioGRID) [PMID 33961781]; RTN4RL2 (BioGRID) [PMID 33961781]; RXRA (IntAct) [PMID 33179750]; RXRG (IntAct) [PMID 33179750]; S100P (BioGRID) [PMID 36233301]; SMAD4 (IntAct) [PMID 33179750].
IL20 interacts with TFAP2A (IntAct) [PMID 33179750]; TFAP2B (IntAct) [PMID 33179750]; TFAP2E (IntAct) [PMID 33179750]; TMEM59 (BioGRID) [PMID 33961781]; VGF (BioGRID) [PMID 33961781]; ZBTB10 (IntAct) [PMID 33179750]; ZDHHC9 (IntAct) [PMID 33179750]; ZIC1 (IntAct) [PMID 33179750]; ZNF281 (IntAct) [PMID 33179750]; ZNF622 (IntAct) [PMID 33179750].